# GC T HELPER UP2X CHTANOVA

Organism: Homo sapiens
Source: SignatureDB (Staudt laboratory)

Genes (423):
AACS, ABAT, ABCG1, AFF3, AKAP13, AKR1C2, AKR1C3, AMPD3, ANAPC16, ANKRD13A, AP3S2, APBB1IP, ARAP2, ARID1B, ARRDC3, ASAP1, ASCL2, ATAD2B, ATG14, ATG2B, ATP1B3, ATP8A1, BAZ2B, BCAT1, BCL6, BCL7B, BCL9L, BTG2, BTLA, BKGD, C11orf65, CEP128, LDLRAD4, ARMH1, C2CD2, XXYLT1, HMCES, ARLN, CREBRF, CEP85L, BBLN, CA8, CAMK2N1, CAMSAP1, CASD1, CASP4, CATSPERB, CAV1, CBX4, BICDL1, CCNYL1, CD200, CD27, CD69, CD84, CDK5R1, CDKL2, CDRT4, CEBPA, CEPT1, CHGB, CHI3L2, CHMP7, CIRBP, CLEC7A, CLIP1, CLK4, CNIH3, CNKSR3, CNOT6L, COBLL1, CORO1B, CSK, CTSA, CTSB, CTTN, CXCL13, CXCR5, CXXC5, CYFIP2, DBH, DCBLD1, DCP2, DENND4C, DGCR2, DGKA, DIP2A, DIP2C, DNAJC4, DPY19L3, DUSP1, DZIP3, EFNB2, EFR3A, EIF5, ENO4, EPHB6, EPSTI1, ERBIN, EVC2, F11R, F13A1, FAAH2, FAM110A, FAM110C, PCED1B, FAM117B, SIRAL2, RETREG1, ZC2HC1A, FAM167A, FAM3B, FAM43A, TENT5A, TENT5C, LINC00869, FBLN7, FGFR2, FKBP5, FLJ31104, FLT4, FNIP1, FOS, FRMD4A, FYN, GCNT2, GFOD1, GLCCI1, GPATCH2, GPCPD1, GPR18, GRAMD2B, GSDMB, GSR, H2BC12L, HAL, HDAC4, HECW2, HEY1, HEYL, HIVEP2, HOOK1, HSDL2, HSPA1B, ICA1, ICOS, ID1, ID3, IFI16, IFNAR2, IFRD1, IGHG1, IKZF2, IL16, IL24, IL6R, IL6ST, IL7, INPP5F, IP6K2, IPCEF1, IRF2BPL, IRF8, ITGAL, ITGAV, ITGB2, ITGB8, ITM2A, ITPKB, JARID2, JAZF1, JMY, JUN, KAT2B, KCNK5, GSE1, KIAA0319L, KIAA0485, KIAA0513, ELAPOR1, ELAPOR2, KIAA1671, KLF12, KLHDC4, KLHL24, KLHL28, KSR2, LAT, LAX1, LCORL, RTL6, LHFPL6, LHFPL2, LIMS1, LNPEP, LOC253039, LOC285812, LOC441241, LOC644397, LOC645645, LONRF1, LONRF2, LPP, IRAG2, LRRC1, LRRC8D, LTBP3, LY9, LY96, MAF, MAFB, MAGEF1, MAGEH1, MALT1, MAN2A1, MAP3K4, MAP4K1, MARCHF6, MBOAT1, MCC, MCTP1, MED13L, MGAT5, MGC70870, MIB1, MRTFB, MRPL46, MS4A1, MSI2, MSL3, MTHFS, MTMR1, MXD4, MYCBP2, MYO5A, MYO6, MYO7A, KAT6B, NAB1, NCKAP1, NCOA1, NDUFB2, NFATC1, NFATC2, NFATC2IP, NIN, NIPAL2, NLK, NLRP1, NMB, NOS3, NOTCH1, NR3C1, NR4A2, NRDC, NRIP2, NTRK3, NUAK2, NUCB2, NUDT7, NABP1, OLFML1, OMA1, ORMDL3, P2RY8, PAPPA, PASK, PCNX2, PDCD1, PEG10, PFKFB3, PHACTR2, PHF21A, PIK3C2A, PIK3IP1, PIK3R3, PITPNC1, PLAG1, PLCL2, PLEKHA3, PLXND1, POMT1, PON2, POU2AF1, PPP1CC, PPP1R16B, PPP2R2A, PPP2R2B, PPP2R5C, PRKAR2B, PRRC2B, PRSS1, PTPN13, PTPN14, PTPN2, PTPRN2, PVALB, QSOX2, RAB15, RAB27A, RAB37, RAI2, RALGDS, RASA1, RASGEF1B, RBM38, RBM5, RERE, RGS1, RGS2, RGS3, RNF19A, RNF43, RRN3, RSBN1, RUFY3, SARDH, SAT1, SERP2, SERTAD2, SFI1, SGCE, SGPP2, SH2D1A, SH3KBP1, SH3RF3, SH3TC1, SH3YL1, SIDT2, SIPA1L2, SIRPG, SLC16A6, SLC46A3, SLC7A10, SLC7A6, SLC9A9, SMAD1, SMC5, SMPDL3A, SMYD3, SPECC1, SPINT2, SPSB1, SSH2, ST8SIA1, STK17A, STK17B, STK39, STS, SYNJ1, SYPL1, TBC1D3, TBC1D4, TC2N, TCF12, TEAD1, TFDP2, THADA, TIAM1, TIGIT, TLE3, TMCC1, TMEM175, PIP4P2, SARAF, TMSB15B, TNFRSF10A, TNFSF8, TOMM34, TOX, TOX2, TP53INP1, TPP1, TRA2A, TRAF3IP2, TRAF5, TRIB2, TRIM13, TRIM8, TRPS1, TSC22D1, TSC22D2, TSHR, TSPAN12, TSPYL1, TULP4, TXNDC11, UBE2D3, UBE2H, UGCG, USP11, USP30, UST, VAV3, VNN2, VOPP1, WIPI1, WNT10A, XYLT1, YBEY, YPEL2, YPEL3, YPEL5, YTHDC2, ZBTB10, ZBTB38, ZFP36L1, ZFPM1, ZHX2, ZMYM2, ZKSCAN7, ZNF18, ZNF226, ZNF280D, ZNF404, ZNF529, ZNF542P, ZNF638, ZNF703, ZNF75D, ZNF764, ZNF827, ZNRF1
